Organism: Homo sapiens
Source: Harmonizome dataset Pathway Commons Protein-Protein Interactions
Set type: interacting protein
Association: protein-protein associations from low-throughput or high-throughput protein-protein interaction data
Measurement: association by data aggregation

Genes (28):
ACACA, CLTC, COBLL1, DDX3X, H2AC12, H2AC13, H2AC14, H2AC19, H2AC20, H2AC25, H2AC4, H2AC6, H2AC7, H2AJ, H4C6, HSPA5, IRS4, MCCC2, PCCB, SPIRE1, SPTBN1, SPTBN2, TUBB, UBC, UNG,
WNK1, WNK2, WNK3

Gene set: RILPL1
Rab interacting lysosomal protein-like 1.  (NCBI Entrez Gene Database, 353116)
Link: http://www.ncbi.nlm.nih.gov/gene/353116
